# arthrogryposis multiplex congenita

Organism: Xenopus tropicalis
Source: Alliance of Genome Resources disease annotations
Evidence codes: IEA electronic annotation

A nervous system disease that is characterized by development of multiple joint contractures affecting two or more areas of the body prior to birth.

Associated genes (11):
- chrna1 (cholinergic receptor, nicotinic alpha 1): implicated via orthology, IEA based on CHRNA1 (Hsa)
- chrnd (cholinergic receptor, nicotinic delta): implicated via orthology, IEA based on CHRND (Hsa)
- chrng (cholinergic receptor, nicotinic gamma): implicated via orthology, IEA based on CHRNG (Hsa)
- gle1 (GLE1, RNA export mediator): implicated via orthology, IEA based on GLE1 (Hsa)
- kidins220 (kinase D-interacting substrate 220kDa): implicated via orthology, IEA based on KIDINS220 (Hsa)
- myh3 (myosin, heavy chain 3, skeletal muscle, embryonic): implicated via orthology, IEA based on MYH8 (Hsa)
- nek9 (NIMA-related kinase 9): implicated via orthology, IEA based on NEK9 (Hsa)
- syne1 (spectrin repeat containing, nuclear envelope 1): implicated via orthology, IEA based on SYNE1 (Hsa)
- thoc2 (THO complex 2): implicated via orthology, IEA based on THOC2 (Hsa)
- tnni2 (troponin I2, fast skeletal type): implicated via orthology, IEA based on TNNI2 (Hsa)
- vps33b (vacuolar protein sorting 33 homolog B): implicated via orthology, IEA based on VPS33B (Hsa)

Further genes annotated to more specific terms (52):
- lgi4 (leucine-rich repeat LGI family member 4)
- pmp22 (peripheral myelin protein 22)
- vipas39 (VPS33B interacting protein, apical-basolateral polarity regulator, spe-39 homolog)
- zbtb42 (zinc finger and BTB domain containing 42)
- myh8 (myosin, heavy chain 8, skeletal muscle, perinatal)
- dok7 (docking protein 7)
- ecel1 (endothelin converting enzyme-like 1)
- met (MET proto-oncogene, receptor tyrosine kinase)
- dnm1l (dynamin 1-like)
- myh7l (myosin, heavy chain 7, cardiac muscle, beta)
- LOC100493121 (myosin-4)
- myh4l (myosin heavy chain 4 like)
- gldn (gliomedin)
- tor1a (torsin family 1, member A (torsin A))
- neb (nebulin)
- cntnap1 (contactin associated protein 1)
- LOC101730386 (myosin-4-like)
- scyl2 (SCY1 like pseudokinase 2)
- musk (muscle associated receptor tyrosine kinase)
- plod2 (procollagen-lysine, 2-oxoglutarate 5-dioxygenase 2)
- ercc2 (excision repair cross-complementation group 2)
- nup88 (nucleoporin 88kDa)
- myh2 (myosin, heavy chain 2, skeletal muscle, adult)
- adcy6 (adenylate cyclase 6)
- LOC100495212 (myosin-4-like)
- dnm2 (dynamin 2)
- nsmce3 (NSE3 homolog, SMC5-SMC6 complex component)
- myl11 (myosin light chain 11)
- mx1 (MX dynamin-like GTPase 1)
- LOC100495065 (myosin-3)
- dse (dermatan sulfate epimerase)
- LOC100495802 (myosin-4-like)
- myh15 (myosin heavy chain 15)
- rapsn (receptor associated protein of the synapse)
- cyfip1 (cytoplasmic FMR1 interacting protein 1)
- myh13 (myosin, heavy chain 13, skeletal muscle)
- LOC100495968 (myosin-4)
- piezo1 (piezo-type mechanosensitive ion channel component 1)
- myh4 (myosin, heavy chain 4, skeletal muscle)
- pip5k1c (phosphatidylinositol-4-phosphate 5-kinase, type I, gamma)
- ergic1 (endoplasmic reticulum-golgi intermediate compartment 1)
- erbb3 (erb-b2 receptor tyrosine kinase 3)
- mybpc1 (myosin binding protein C1)
- ercc1 (excision repair cross-complementation group 1)
- fbn2 (fibrillin 2 (congenital contractural arachnodactyly))
- myh7b (myosin, heavy chain 7B, cardiac muscle, beta)
- tpm2 (tropomyosin 2)
- piezo2 (piezo-type mechanosensitive ion channel component 2)
- tnnt3 (troponin T3, fast skeletal type)
- adamts15 (ADAM metallopeptidase with thrombospondin type 1 motif 15)
- dst (dystonin)
- LOC100485637 (myosin-7)

Identifier: DOID:0080954
Synonyms: amyoplasia congenita; arthrogryposes; Arthrogryposis; arthrogryposis multiplex congenita (AMC); Congenital Arthromyodysplasia; congenital arthromyodysplasias
Parent terms: is a autosomal recessive disease; is a muscular disease; is a physical disorder; is a arthropathy; is a Musculoskeletal Abnormalities
Child terms with annotated genes: distal arthrogryposis (29); ARC syndrome (2); Bruck syndrome (1); lethal congenital contracture syndrome (13); hereditary neuropathy with liability to pressure palsies (1); arthrogryposis multiplex congenita-6 (1); Ehlers-Danlos syndrome musculocontractural type 2 (1); cerebrooculofacioskeletal syndrome 2 (1); cerebrooculofacioskeletal syndrome 4 (1); arthrogryposis multiplex congenita-1 (1); arthrogryposis multiplex congenita-3 (1); arthrogryposis multiplex congenita-4 (1); arthrogryposis multiplex congenita-5 (1); neurogenic-type arthrogryposis multiplex congenita-2 (1); fetal akinesia deformation sequence syndrome (4)
